intellectual disability, moderate
Homo sapiens, Harmonizome dataset HPO Gene-Disease Associations

Moderate mental retardation is defined as an intelligence quotient (IQ) in the range of 35-49. (Human Phenotype Ontology, HP_0002342)

Link: http://compbio.charite.de/hpoweb/showterm?id=HP:0002342
Set type: phenotype
Association: gene-phenotype associations by mapping disease genes to disease phenotypes
Measurement: association by data aggregation

Genes (22):
- AKT1 (AKT serine/threonine kinase 1)
- CASK (calcium/calmodulin dependent serine protein kinase)
- CC2D2A (coiled-coil and C2 domain containing 2A)
- CDK5RAP2 (CDK5 regulatory subunit associated protein 2)
- CPAP (centrosome assembly and centriole elongation protein)
- EBP (EBP cholestenol delta-isomerase)
- EGF (epidermal growth factor)
- FGFR2 (fibroblast growth factor receptor 2)
- FMR1 (fragile X messenger ribonucleoprotein 1)
- IL1RAPL1 (interleukin 1 receptor accessory protein like 1)
- INPP5E (inositol polyphosphate-5-phosphatase E)
- MAN1B1 (mannosidase alpha class 1B member 1)
- NHS (NHS actin remodeling regulator)
- PAX1 (paired box 1)
- PTDSS1 (phosphatidylserine synthase 1)
- RPGRIP1L (RPGRIP1 like)
- RTTN (rotatin)
- SHANK3 (SH3 and multiple ankyrin repeat domains 3)
- TMEM67 (transmembrane protein 67)
- TUBB3 (tubulin beta 3 class III)
- TWIST1 (twist family bHLH transcription factor 1)
- ZEB2 (zinc finger E-box binding homeobox 2)
